# autocrine signaling

Organism: Macaca mulatta
Source: Gene Ontology annotations
Aspect: biological process
Evidence codes: IBA biological aspect of ancestor

Signaling between cells of the same type. The signal produced by the signaling cell binds to a receptor on, and affects a cell of the same type.

Genes annotated directly (1):
- S100A9 (S100 calcium binding protein A9): involved in, IBA

Identifier: GO:0035425
Synonyms: autocrine signalling
Parent terms: is a cell-cell signaling
